Relations of Homo sapiens KCNK3 in curated interaction databases, through Pathway Commons

KCNK3 interacts with ABCC5 (IntAct) [PMID 36012204]; ABCE1 (IntAct) [PMID 36012204]; ABI1 (IntAct) [PMID 36012204]; ACACA (IntAct) [PMID 36012204]; ACADS (IntAct) [PMID 36012204]; ADD1 (IntAct) [PMID 36012204]; ADD3 (IntAct) [PMID 36012204]; ADGRL2 (IntAct) [PMID 36012204]; ADGRL3 (IntAct) [PMID 36012204]; AFDN (IntAct) [PMID 36012204]; AHCYL1 (IntAct) [PMID 36012204]; AHNAK (IntAct) [PMID 36012204]; AKAP12 (IntAct) [PMID 36012204]; ALCAM (IntAct) [PMID 36012204]; ALDH3A2 (IntAct) [PMID 36012204]; ALG1 (IntAct) [PMID 36012204]; AMOT (IntAct) [PMID 36012204]; AMOTL1 (IntAct) [PMID 36012204]; ANGEL1 (IntAct) [PMID 36012204]; ANK3 (IntAct) [PMID 36012204]; ANKHD1 (IntAct) [PMID 36012204]; ANKRD17 (IntAct) [PMID 36012204]; ANKRD26 (IntAct) [PMID 36012204]; ANTXR2 (IntAct) [PMID 36012204]; APC (IntAct) [PMID 36012204].
KCNK3 interacts with APMAP (IntAct) [PMID 36012204]; APOOL (IntAct) [PMID 36012204]; APTX (IntAct) [PMID 36012204]; ARHGAP21 (IntAct) [PMID 36012204]; ARHGAP39 (IntAct) [PMID 36012204]; ARL13B (IntAct) [PMID 36012204]; ARVCF (IntAct) [PMID 36012204]; ATG4C (IntAct) [PMID 36012204]; ATL2 (IntAct) [PMID 36012204]; ATP1A1 (IntAct) [PMID 36012204]; ATP2B1 (IntAct) [PMID 36012204]; ATP2B4 (IntAct) [PMID 36012204]; ATP7A (IntAct) [PMID 36012204]; ATXN2L (IntAct) [PMID 36012204]; BAG3 (IntAct) [PMID 36012204]; BAG6 (IntAct) [PMID 36012204]; BAIAP2 (IntAct) [PMID 36012204]; BAIAP2L1 (IntAct) [PMID 36012204]; BCR (IntAct) [PMID 36012204]; BICD1 (IntAct) [PMID 36012204]; BLTP3A (IntAct) [PMID 36012204]; BLZF1 (IntAct) [PMID 36012204]; BMS1 (IntAct) [PMID 36012204]; BSG (IntAct) [PMID 36012204]; C1QBP (IntAct) [PMID 36012204].
KCNK3 interacts with C1orf21 (IntAct) [PMID 36012204]; C1orf226 (IntAct) [PMID 36012204]; C5orf15 (IntAct) [PMID 36012204]; C9orf72 (IntAct) [PMID 36012204]; CACYBP (IntAct) [PMID 36012204]; CADM4 (IntAct) [PMID 36012204]; CALR (IntAct) [PMID 36012204]; CANX (IntAct) [PMID 36012204]; CAPZB (IntAct) [PMID 36012204]; CARS2 (IntAct) [PMID 36012204]; CASK (IntAct) [PMID 36012204]; CAV1 (IntAct) [PMID 36012204]; CBARP (IntAct) [PMID 36012204]; CCDC8 (IntAct) [PMID 36012204]; CCDC88A (IntAct) [PMID 36012204]; CCNB1 (IntAct) [PMID 36012204]; CD276 (IntAct) [PMID 36012204]; CD99 (IntAct) [PMID 36012204]; CD99L2 (IntAct) [PMID 36012204]; CDC42EP1 (IntAct) [PMID 36012204]; CDC42EP2 (IntAct) [PMID 36012204]; CDC42EP4 (IntAct) [PMID 36012204]; CDCA3 (IntAct) [PMID 36012204]; CDKAL1 (IntAct) [PMID 36012204]; CEMIP2 (IntAct) [PMID 36012204].
KCNK3 interacts with CEP55 (IntAct) [PMID 36012204]; CEP97 (IntAct) [PMID 36012204]; CFTR (IntAct) [PMID 36012204]; CHUK (IntAct) [PMID 36012204]; CLGN (IntAct) [PMID 36012204]; CLINT1 (IntAct) [PMID 36012204]; CNNM3 (IntAct) [PMID 36012204]; CNNM4 (IntAct) [PMID 36012204]; CNOT9 (IntAct) [PMID 36012204]; COBL (IntAct) [PMID 36012204]; COLGALT1 (IntAct) [PMID 36012204]; COPB1 (BioGRID/HPRD) [PMID 12437930, 23772394]; CPT1A (IntAct) [PMID 36012204]; CSNK1G3 (IntAct) [PMID 36012204]; CSPG4 (IntAct) [PMID 36012204]; CTDSP2 (IntAct) [PMID 36012204]; CTNNA1 (IntAct) [PMID 36012204]; CTNND1 (IntAct) [PMID 36012204]; CUL9 (IntAct) [PMID 36012204]; CXADR (IntAct) [PMID 36012204]; CYP51A1 (IntAct) [PMID 36012204]; DAAM1 (IntAct) [PMID 36012204]; DAG1 (IntAct) [PMID 36012204]; DCBLD1 (IntAct) [PMID 36012204]; DCP1A (IntAct) [PMID 36012204].
KCNK3 interacts with DCP1B (IntAct) [PMID 36012204]; DEPDC7 (IntAct) [PMID 36012204]; DHRS7B (IntAct) [PMID 36012204]; DLG1 (IntAct) [PMID 36012204]; DNAJA1 (IntAct) [PMID 36012204]; DNAJA2 (IntAct) [PMID 36012204]; DNAJB1 (IntAct) [PMID 36012204]; DNAJB4 (IntAct) [PMID 36012204]; DNAJC7 (IntAct) [PMID 36012204]; DOCK6 (IntAct) [PMID 36012204]; DOCK7 (IntAct) [PMID 36012204]; DSC2 (IntAct) [PMID 36012204]; DSG2 (IntAct) [PMID 36012204]; DST (IntAct) [PMID 36012204]; DTNA (IntAct) [PMID 36012204]; ECE1 (IntAct) [PMID 36012204]; ECT2 (IntAct) [PMID 36012204]; EFNB1 (IntAct) [PMID 36012204]; EFNB2 (IntAct) [PMID 36012204]; EFNB3 (IntAct) [PMID 36012204]; EFR3A (IntAct) [PMID 36012204]; EGFR (IntAct) [PMID 36012204]; EHD1 (IntAct) [PMID 36012204]; EIF3I (IntAct) [PMID 36012204]; EIF4E2 (IntAct) [PMID 36012204].
KCNK3 interacts with EIF4G1 (IntAct) [PMID 36012204]; ELOC (IntAct) [PMID 36012204]; EMC8 (IntAct) [PMID 36012204]; EPB41 (IntAct) [PMID 36012204]; EPB41L2 (IntAct) [PMID 36012204]; EPB41L3 (IntAct) [PMID 36012204]; EPB41L5 (IntAct) [PMID 36012204]; EPHA2 (IntAct) [PMID 36012204]; EPHA3 (IntAct) [PMID 36012204]; EPN2 (IntAct) [PMID 36012204]; ERBB2 (IntAct) [PMID 36012204]; ERBIN (IntAct) [PMID 36012204]; ERH (IntAct) [PMID 36012204]; ESYT1 (IntAct) [PMID 36012204]; ESYT2 (IntAct) [PMID 36012204]; EXOC3 (IntAct) [PMID 36012204]; EYA3 (IntAct) [PMID 36012204]; EZR (IntAct) [PMID 36012204]; F11R (IntAct) [PMID 36012204]; FAM171A2 (IntAct) [PMID 36012204]; FCHO2 (IntAct) [PMID 36012204]; FERMT2 (IntAct) [PMID 36012204]; FKBP7 (IntAct) [PMID 36012204]; FKBP8 (IntAct) [PMID 36012204]; FLOT1 (IntAct) [PMID 36012204].
KCNK3 interacts with FLVCR1 (IntAct) [PMID 36012204]; FMN2 (IntAct) [PMID 36012204]; FMNL2 (IntAct) [PMID 36012204]; FNBP1L (IntAct) [PMID 36012204]; FTSJ1 (IntAct) [PMID 36012204]; FUBP3 (IntAct) [PMID 36012204]; FYN (IntAct) [PMID 36012204]; G3BP1 (IntAct) [PMID 36012204]; GAB1 (IntAct) [PMID 36012204]; GANAB (IntAct) [PMID 36012204]; GET3 (IntAct) [PMID 36012204]; GET4 (IntAct) [PMID 36012204]; GIGYF2 (IntAct) [PMID 36012204]; GJA1 (IntAct) [PMID 36012204]; GNAI3 (IntAct) [PMID 36012204]; GOLGA3 (IntAct) [PMID 36012204]; GOLGA4 (IntAct) [PMID 36012204]; GOLGB1 (IntAct) [PMID 36012204]; GOPC (IntAct) [PMID 36012204]; GOSR1 (IntAct) [PMID 36012204]; GPR50 (IntAct) [PMID 36012204]; GPRC5C (IntAct) [PMID 36012204]; GPRIN1 (IntAct) [PMID 36012204]; GRB2 (IntAct) [PMID 36012204]; GRIPAP1 (IntAct) [PMID 36012204].
KCNK3 interacts with GULP1 (IntAct) [PMID 36012204]; HAUS4 (IntAct) [PMID 36012204]; HCFC1 (IntAct) [PMID 36012204]; HELZ (IntAct) [PMID 36012204]; HIP1 (IntAct) [PMID 36012204]; HSDL1 (IntAct) [PMID 36012204]; HSPA12A (IntAct) [PMID 36012204]; HSPA8 (IntAct) [PMID 36012204]; HSPBP1 (IntAct) [PMID 36012204]; HYCC1 (IntAct) [PMID 36012204]; IFNGR1 (IntAct) [PMID 36012204]; IGF1R (IntAct) [PMID 36012204]; IGF2R (IntAct) [PMID 36012204]; IGSF3 (IntAct) [PMID 36012204]; IL17RA (IntAct) [PMID 36012204]; INTS4 (IntAct) [PMID 36012204]; IPO7 (IntAct) [PMID 36012204]; IRS4 (IntAct) [PMID 36012204]; ITGA1 (IntAct) [PMID 36012204]; ITGA2 (IntAct) [PMID 36012204]; ITGA5 (IntAct) [PMID 36012204]; ITGA6 (IntAct) [PMID 36012204]; ITGA7 (IntAct) [PMID 36012204]; ITGB1 (IntAct) [PMID 36012204]; ITSN1 (IntAct) [PMID 36012204].
KCNK3 interacts with ITSN2 (IntAct) [PMID 36012204]; JAM3 (IntAct) [PMID 36012204]; KIAA0319L (IntAct) [PMID 36012204]; KIAA1549 (IntAct) [PMID 36012204]; KIDINS220 (IntAct) [PMID 36012204]; KIF13B (IntAct) [PMID 36012204]; KIF14 (IntAct) [PMID 36012204]; KIFC1 (IntAct) [PMID 36012204]; KIRREL1 (IntAct) [PMID 36012204]; KLRG2 (IntAct) [PMID 36012204]; LAMTOR1 (IntAct) [PMID 36012204]; LARP4 (IntAct) [PMID 36012204]; LEMD3 (IntAct) [PMID 36012204]; LLGL1 (IntAct) [PMID 36012204]; LMAN1 (IntAct) [PMID 36012204]; LMAN2 (IntAct) [PMID 36012204]; LMTK2 (IntAct) [PMID 36012204]; LRBA (IntAct) [PMID 36012204]; LRCH1 (IntAct) [PMID 36012204]; LRCH2 (IntAct) [PMID 36012204]; LRP4 (IntAct) [PMID 36012204]; LRRC1 (IntAct) [PMID 36012204]; LRSAM1 (IntAct) [PMID 36012204]; LSR (IntAct) [PMID 36012204]; LZTS2 (IntAct) [PMID 36012204].
KCNK3 interacts with MACF1 (IntAct) [PMID 36012204]; MAGT1 (IntAct) [PMID 36012204]; MAP1B (IntAct) [PMID 36012204]; MAP4K4 (IntAct) [PMID 36012204]; MARCKS (IntAct) [PMID 36012204]; MARCKSL1 (IntAct) [PMID 36012204]; MARK2 (IntAct) [PMID 36012204]; MARVELD2 (IntAct) [PMID 36012204]; MB21D2 (IntAct) [PMID 36012204]; MBOAT7 (IntAct) [PMID 36012204]; MCAM (IntAct) [PMID 36012204]; MCCC1 (IntAct) [PMID 36012204]; MCL1 (IntAct) [PMID 36012204]; MEPCE (IntAct) [PMID 36012204]; METTL16 (IntAct) [PMID 36012204]; MGST1 (IntAct) [PMID 36012204]; MIB1 (IntAct) [PMID 36012204]; MICAL3 (IntAct) [PMID 36012204]; MICALL1 (IntAct) [PMID 36012204]; MINK1 (IntAct) [PMID 36012204]; MLKL (IntAct) [PMID 36012204]; MMGT1 (IntAct) [PMID 36012204]; MOGS (IntAct) [PMID 36012204]; MPP1 (IntAct) [PMID 36012204]; MPRIP (IntAct) [PMID 36012204].
KCNK3 interacts with MPZL1 (IntAct) [PMID 36012204]; MRPL10 (IntAct) [PMID 36012204]; MRPS12 (IntAct) [PMID 36012204]; MRPS23 (IntAct) [PMID 36012204]; MSI2 (IntAct) [PMID 36012204]; MSN (IntAct) [PMID 36012204]; MTO1 (IntAct) [PMID 36012204]; MYO6 (IntAct) [PMID 36012204]; NAP1L1 (IntAct) [PMID 36012204]; NAT14 (IntAct) [PMID 36012204]; NCAM1 (IntAct) [PMID 36012204]; NCBP1 (IntAct) [PMID 36012204]; NCOA7 (IntAct) [PMID 36012204]; NCSTN (IntAct) [PMID 36012204]; NDFIP1 (IntAct) [PMID 36012204]; NDRG1 (IntAct) [PMID 36012204]; NECTIN2 (IntAct) [PMID 36012204]; NECTIN3 (IntAct) [PMID 36012204]; NEO1 (IntAct) [PMID 36012204]; NF2 (IntAct) [PMID 36012204]; NHERF1 (IntAct) [PMID 36012204]; NHERF2 (IntAct) [PMID 36012204]; NHSL3 (IntAct) [PMID 36012204]; NIBAN2 (IntAct) [PMID 36012204]; NISCH (IntAct) [PMID 36012204].
KCNK3 interacts with NOS1AP (IntAct) [PMID 36012204]; NOTCH1 (IntAct) [PMID 36012204]; NPM3 (IntAct) [PMID 36012204]; NUMB (IntAct) [PMID 36012204]; NUP210 (IntAct) [PMID 36012204]; OCLN (IntAct) [PMID 36012204]; OCRL (IntAct) [PMID 36012204]; ORMDL1 (IntAct) [PMID 36012204]; OSBPL6 (IntAct) [PMID 36012204]; OSBPL9 (IntAct) [PMID 36012204]; OTUD4 (IntAct) [PMID 36012204]; PACSIN2 (IntAct) [PMID 36012204]; PAG1 (IntAct) [PMID 36012204]; PALM (IntAct) [PMID 36012204]; PALM2AKAP2 (IntAct) [PMID 36012204]; PALS1 (IntAct) [PMID 36012204]; PALS2 (IntAct) [PMID 36012204]; PARD3 (IntAct) [PMID 36012204]; PARS2 (IntAct) [PMID 36012204]; PBK (IntAct) [PMID 36012204]; PCCA (IntAct) [PMID 36012204]; PCDH10 (IntAct) [PMID 36012204]; PCDH7 (IntAct) [PMID 36012204]; PDE8A (IntAct) [PMID 36012204]; PDIA3 (IntAct) [PMID 36012204].
KCNK3 interacts with PDIA5 (IntAct) [PMID 36012204]; PEAK1 (IntAct) [PMID 36012204]; PFDN2 (IntAct) [PMID 36012204]; PHACTR2 (IntAct) [PMID 36012204]; PHACTR3 (IntAct/BioGRID) [PMID 28330616]; PHACTR4 (IntAct) [PMID 36012204]; PI4K2A (IntAct) [PMID 36012204]; PICALM (IntAct) [PMID 36012204]; PIGU (IntAct) [PMID 36012204]; PIK3R1 (IntAct) [PMID 36012204]; PIK3R2 (IntAct) [PMID 36012204]; PKN1 (IntAct) [PMID 36012204]; PKN2 (IntAct) [PMID 36012204]; PKP4 (IntAct) [PMID 36012204]; PLEKHA5 (IntAct) [PMID 36012204]; PLSCR3 (IntAct) [PMID 36012204]; PLXNA1 (IntAct) [PMID 36012204]; PODXL (IntAct) [PMID 36012204]; PODXL2 (IntAct) [PMID 36012204]; POLR2C (IntAct) [PMID 36012204]; POR (IntAct) [PMID 36012204]; PPAN (IntAct) [PMID 36012204]; PPFIA1 (IntAct) [PMID 36012204]; PPFIBP1 (IntAct) [PMID 36012204]; PPM1G (IntAct) [PMID 36012204].
KCNK3 interacts with PPP1R15A (IntAct) [PMID 36012204]; PPP1R9A (IntAct) [PMID 36012204]; PPP2R5D (IntAct) [PMID 36012204]; PPP2R5E (IntAct) [PMID 36012204]; PRKAR2A (IntAct) [PMID 36012204]; PRKCSH (IntAct) [PMID 36012204]; PRRC2A (IntAct) [PMID 36012204]; PRRC2C (IntAct) [PMID 36012204]; PSMC1 (IntAct) [PMID 36012204]; PSMC2 (IntAct) [PMID 36012204]; PSMC3 (IntAct) [PMID 36012204]; PSMC4 (IntAct) [PMID 36012204]; PSMC5 (IntAct) [PMID 36012204]; PSMC6 (IntAct) [PMID 36012204]; PSMD1 (IntAct) [PMID 36012204]; PSMD10 (IntAct) [PMID 36012204]; PSMD4 (IntAct) [PMID 36012204]; PSME3 (IntAct) [PMID 36012204]; PSTPIP2 (IntAct) [PMID 36012204]; PTPN13 (IntAct) [PMID 36012204]; PTPRG (IntAct) [PMID 36012204]; PTPRJ (IntAct) [PMID 36012204]; RAB11FIP1 (IntAct) [PMID 36012204]; RAB11FIP2 (IntAct) [PMID 36012204]; RAB11FIP5 (IntAct) [PMID 36012204].
KCNK3 interacts with RAB1A (IntAct) [PMID 36012204]; RAB23 (IntAct) [PMID 36012204]; RAB32 (IntAct) [PMID 36012204]; RABGAP1L (IntAct) [PMID 36012204]; RABL6 (IntAct) [PMID 36012204]; RAI14 (IntAct) [PMID 36012204]; RALA (IntAct) [PMID 36012204]; RALGAPB (IntAct) [PMID 36012204]; RCC1L (IntAct) [PMID 36012204]; RCN2 (IntAct) [PMID 36012204]; REPS1 (IntAct) [PMID 36012204]; ROBO1 (IntAct) [PMID 36012204]; ROBO2 (IntAct) [PMID 36012204]; ROCK1 (IntAct) [PMID 36012204]; ROR1 (IntAct) [PMID 36012204]; ROR2 (IntAct) [PMID 36012204]; RP2 (IntAct) [PMID 36012204]; RPL13 (IntAct) [PMID 36012204]; RPL15 (IntAct) [PMID 36012204]; RPL18 (IntAct) [PMID 36012204]; RPL19 (IntAct) [PMID 36012204]; RPL28 (IntAct) [PMID 36012204]; RPL32 (IntAct) [PMID 36012204]; RPL34 (IntAct) [PMID 36012204]; RPN1 (IntAct) [PMID 36012204].
KCNK3 interacts with RPS23 (IntAct) [PMID 36012204]; RPS27A (BioGRID) [PMID 30021884]; RPS9 (IntAct) [PMID 36012204]; RRP1B (IntAct) [PMID 36012204]; S100A10 (BioGRID/HPRD) [PMID 12198146]; SCAMP1 (IntAct) [PMID 36012204]; SCARB1 (IntAct) [PMID 36012204]; SCARF2 (IntAct) [PMID 36012204]; SCD5 (IntAct) [PMID 36012204]; SCRIB (IntAct) [PMID 36012204]; SDC2 (IntAct) [PMID 36012204]; SDK1 (IntAct) [PMID 36012204]; SDK2 (IntAct) [PMID 36012204]; SDR39U1 (IntAct) [PMID 36012204]; SEC16A (IntAct) [PMID 36012204]; SEL1L (IntAct) [PMID 36012204]; SEMA4C (IntAct) [PMID 36012204]; SEPTIN11 (IntAct) [PMID 36012204]; SEPTIN2 (IntAct) [PMID 36012204]; SEPTIN7 (IntAct) [PMID 36012204]; SEPTIN9 (IntAct) [PMID 36012204]; SESN2 (IntAct) [PMID 36012204]; SF1 (IntAct) [PMID 36012204]; SFN (HPRD) [PMID 12433946]; SGPL1 (IntAct) [PMID 36012204].
KCNK3 interacts with SGTA (IntAct) [PMID 36012204]; SH3BP4 (IntAct) [PMID 36012204]; SH3PXD2B (IntAct) [PMID 36012204]; SHC1 (IntAct) [PMID 36012204]; SLC12A2 (IntAct) [PMID 36012204]; SLC12A4 (IntAct) [PMID 36012204]; SLC12A7 (IntAct) [PMID 36012204]; SLC16A1 (IntAct) [PMID 36012204]; SLC19A1 (IntAct) [PMID 36012204]; SLC1A3 (IntAct) [PMID 36012204]; SLC1A4 (IntAct) [PMID 36012204]; SLC1A5 (IntAct) [PMID 36012204]; SLC20A2 (IntAct) [PMID 36012204]; SLC26A2 (IntAct) [PMID 36012204]; SLC26A6 (IntAct) [PMID 36012204]; SLC29A1 (IntAct) [PMID 36012204]; SLC30A1 (IntAct) [PMID 36012204]; SLC38A1 (IntAct) [PMID 36012204]; SLC38A2 (IntAct) [PMID 36012204]; SLC39A10 (IntAct) [PMID 36012204]; SLC39A14 (IntAct) [PMID 36012204]; SLC39A6 (IntAct) [PMID 36012204]; SLC3A2 (IntAct) [PMID 36012204]; SLC43A1 (IntAct) [PMID 36012204]; SLC4A2 (IntAct) [PMID 36012204].
KCNK3 interacts with SLC4A7 (IntAct) [PMID 36012204]; SLC6A15 (IntAct) [PMID 36012204]; SLC6A6 (IntAct) [PMID 36012204]; SLC6A8 (IntAct) [PMID 36012204]; SLC6A9 (IntAct) [PMID 36012204]; SLC7A11 (IntAct) [PMID 36012204]; SLC7A2 (IntAct) [PMID 36012204]; SLC7A3 (IntAct) [PMID 36012204]; SLC7A5 (IntAct) [PMID 36012204]; SLITRK5 (IntAct) [PMID 36012204]; SMG7 (IntAct) [PMID 36012204]; SNAP23 (IntAct) [PMID 36012204]; SNRPE (IntAct) [PMID 36012204]; SNTA1 (IntAct) [PMID 36012204]; SNTB1 (IntAct) [PMID 36012204]; SNTB2 (IntAct) [PMID 36012204]; SNX1 (IntAct) [PMID 36012204]; SNX27 (IntAct) [PMID 36012204]; SNX3 (IntAct) [PMID 36012204]; SNX9 (IntAct) [PMID 36012204]; SPECC1 (IntAct) [PMID 36012204]; SPTAN1 (IntAct) [PMID 36012204]; SPTBN1 (IntAct) [PMID 36012204]; SPTBN2 (IntAct) [PMID 36012204]; SRGAP2 (IntAct) [PMID 36012204].
KCNK3 interacts with SRP54 (IntAct) [PMID 36012204]; SSR1 (IntAct) [PMID 36012204]; STAU1 (IntAct) [PMID 36012204]; STEAP3 (IntAct) [PMID 36012204]; STIP1 (IntAct) [PMID 36012204]; STRN (IntAct) [PMID 36012204]; STRN4 (IntAct) [PMID 36012204]; STT3B (IntAct) [PMID 36012204]; STX12 (IntAct) [PMID 36012204]; STX2 (IntAct) [PMID 36012204]; STX3 (IntAct) [PMID 36012204]; STX6 (IntAct) [PMID 36012204]; STX7 (IntAct) [PMID 36012204]; STXBP1 (IntAct) [PMID 36012204]; STXBP3 (IntAct) [PMID 36012204]; SUN2 (IntAct) [PMID 36012204]; SYTL4 (IntAct) [PMID 36012204]; TACC3 (IntAct) [PMID 36012204]; TAOK1 (IntAct) [PMID 36012204]; TARDBP (IntAct) [PMID 36012204]; TBC1D10A (IntAct) [PMID 36012204]; TECR (IntAct) [PMID 36012204]; TENM3 (IntAct) [PMID 36012204]; TIMM17B (IntAct) [PMID 36012204]; TJP1 (IntAct) [PMID 36012204].
KCNK3 interacts with TJP2 (IntAct) [PMID 36012204]; TMED10 (IntAct) [PMID 36012204]; TMED9 (IntAct) [PMID 36012204]; TMEM201 (IntAct) [PMID 36012204]; TMEM33 (IntAct) [PMID 36012204]; TMEM38B (IntAct) [PMID 36012204]; TMEM70 (IntAct) [PMID 36012204]; TMEM97 (IntAct) [PMID 36012204]; TNFRSF10B (IntAct) [PMID 36012204]; TNIK (IntAct) [PMID 36012204]; TNKS1BP1 (IntAct) [PMID 36012204]; TNPO2 (IntAct) [PMID 36012204]; TNRC6A (IntAct) [PMID 36012204]; TNRC6B (IntAct) [PMID 36012204]; TRAFD1 (IntAct) [PMID 36012204]; TRAPPC5 (IntAct) [PMID 36012204]; TRIM28 (IntAct) [PMID 36012204]; TRIP11 (IntAct) [PMID 36012204]; TTC7B (IntAct) [PMID 36012204]; TTN (IntAct) [PMID 36012204]; TUBA1B (IntAct) [PMID 36012204]; TUBAL3 (IntAct) [PMID 36012204]; TULP3 (IntAct) [PMID 36012204]; TXNDC5 (IntAct) [PMID 36012204]; UACA (IntAct) [PMID 36012204].
KCNK3 interacts with UBA52 (IntAct/BioGRID) [PMID 30021884]; UBAP2 (IntAct) [PMID 36012204]; UBAP2L (IntAct) [PMID 36012204]; UBB (BioGRID) [PMID 30021884]; UBC (BioGRID) [PMID 30021884]; UBE2O (IntAct) [PMID 36012204]; UBL4A (IntAct) [PMID 36012204]; UBQLN1 (IntAct) [PMID 36012204]; UBQLN2 (IntAct) [PMID 36012204]; UBQLN4 (IntAct) [PMID 36012204]; UCHL1 (IntAct) [PMID 36012204]; UCHL5 (IntAct) [PMID 36012204]; UGGT1 (IntAct) [PMID 36012204]; UNC5B (IntAct) [PMID 36012204]; UNK (IntAct) [PMID 36012204]; USP36 (IntAct) [PMID 36012204]; USP46 (IntAct) [PMID 36012204]; USP5 (IntAct) [PMID 36012204]; USP6NL (IntAct) [PMID 36012204]; UTRN (IntAct) [PMID 36012204]; VAMP2 (IntAct) [PMID 36012204]; VAMP3 (IntAct) [PMID 36012204]; VAMP7 (IntAct) [PMID 36012204]; VAMP8 (IntAct) [PMID 36012204]; VANGL1 (IntAct) [PMID 36012204].
KCNK3 interacts with VCP (IntAct) [PMID 36012204]; VPS16 (IntAct) [PMID 36012204]; VRK2 (IntAct) [PMID 36012204]; WASF1 (IntAct) [PMID 36012204]; WASHC2A (IntAct) [PMID 36012204]; WDR20 (IntAct) [PMID 36012204]; WDR6 (IntAct) [PMID 36012204]; WLS (IntAct) [PMID 36012204]; WNK3 (IntAct) [PMID 36012204]; WWOX (IntAct) [PMID 36012204]; XPR1 (IntAct) [PMID 36012204]; YES1 (IntAct) [PMID 36012204]; YTHDF1 (IntAct) [PMID 36012204]; YTHDF2 (IntAct) [PMID 36012204]; YTHDF3 (IntAct) [PMID 36012204]; YWHAB (BIND/IntAct/BioGRID/HPRD) [PMID 12437930, 16155591, 23772394, 36012204]; YWHAE (IntAct/HPRD) [PMID 12433946, 36012204]; YWHAG (HPRD) [PMID 12433946]; YWHAH (HPRD) [PMID 12433946]; YWHAQ (HPRD) [PMID 12433946]; YWHAZ (IntAct/HPRD) [PMID 16420525, 36012204]; ZDHHC20 (IntAct) [PMID 36012204]; ZDHHC5 (IntAct) [PMID 36012204]; ZFYVE16 (IntAct) [PMID 36012204]; ZFYVE9 (IntAct) [PMID 36012204].